Gene list: RNA helicase activity (GO:0003724)
Species: Drosophila melanogaster
Database: FlyEnrichr library GO Molecular Function 2018
Set type: genes annotated to a Gene Ontology molecular function

Genes (31):
Prp5, sip1, Ddx56, Rs1, CG9630, Upf1, l(2)37Cb, bel, Mtr4, CG10333, Rhau, Prp16, CG10077, pea, eIF4A, spn-E, tst, Dbp45A, CG9143, mle, vas, pths, Brr2, Suv3, Dhx15,
CG8611, Hel25E, CG5800, ais, mahe, pit
